Pituitary null cell adenoma
Homo sapiens, Human Phenotype Ontology gene annotations

A type of pituitary adenoma that is of unknown cellular origin and that lacks immunocytochemical or fine structural markers. Null cell adenomas are not associated with hormone excess.

Identifier: HP:0011761
Synonyms: Clinically silent pituitary adenoma; Hormonally silent pituitary adenoma; Non-functional pituitary adenoma; Silent pituitary adenoma
Parent terms: is a Pituitary adenoma

Genes with this phenotype in their diseases (3):
- CDKN2B (cyclin dependent kinase inhibitor 2B): Multiple endocrine neoplasia type 1 (ORPHA:652, very rare)
- MEN1 (menin 1): Multiple endocrine neoplasia type 1 (ORPHA:652, very rare)
- CDKN1B (cyclin dependent kinase inhibitor 1B): Multiple endocrine neoplasia type 1 (ORPHA:652, very rare); Multiple endocrine neoplasia type 4 (ORPHA:276152, frequent)
